holoprosencephaly 4
Mus musculus, Alliance of Genome Resources disease annotations

A holoprosencephaly that has material basis in heterozygous mutation in the TGIF gene on chromosome 18p11.

Identifier: DOID:0110880
Synonyms: HPE4
Parent terms: is a autosomal dominant disease; is a holoprosencephaly
Evidence codes: IEA electronic annotation; TAS traceable author statement

Associated genes (1):
- Tgif1 (TGFB-induced factor homeobox 1): implicated via orthology, IEA based on TGIF1 (Hsa)

Shown not to apply (1):
- Tgif1 : not implicated, TAS (Tgif1<tm1.1Caw>) PMID:15831469
